Organism: Homo sapiens
Source: miEAA, GO Annotations indirect mature

microRNAs (172):
hsa-miR-1-3p, hsa-miR-101-3p, hsa-miR-106a-3p, hsa-miR-106a-5p, hsa-miR-106b-3p, hsa-miR-106b-5p, hsa-miR-10a-3p, hsa-miR-1178-5p, hsa-miR-122-5p, hsa-miR-122b-5p, hsa-miR-1243, hsa-miR-1265, hsa-miR-1276, hsa-miR-1277-5p, hsa-miR-1285-5p, hsa-miR-1303, hsa-miR-136-3p, hsa-miR-142-3p, hsa-miR-143-5p, hsa-miR-17-5p, hsa-miR-181b-2-3p, hsa-miR-181b-3p, hsa-miR-186-5p, hsa-miR-190a-3p, hsa-miR-196a-5p,
hsa-miR-19a-3p, hsa-miR-19b-3p, hsa-miR-200b-3p, hsa-miR-200c-3p, hsa-miR-203b-3p, hsa-miR-206, hsa-miR-20a-5p, hsa-miR-20b-5p, hsa-miR-21-5p, hsa-miR-211-3p, hsa-miR-218-1-3p, hsa-miR-218-2-3p, hsa-miR-219b-3p, hsa-miR-26b-5p, hsa-miR-29c-5p, hsa-miR-302a-5p, hsa-miR-302f, hsa-miR-30a-5p, hsa-miR-30b-5p, hsa-miR-30c-5p, hsa-miR-30d-5p, hsa-miR-30e-5p, hsa-miR-31-3p, hsa-miR-3135b, hsa-miR-3153,
hsa-miR-3160-3p, hsa-miR-3163, hsa-miR-3190-5p, hsa-miR-335-5p, hsa-miR-340-5p, hsa-miR-342-5p, hsa-miR-3609, hsa-miR-3646, hsa-miR-3652, hsa-miR-3654, hsa-miR-3662, hsa-miR-3689d, hsa-miR-376c-3p, hsa-miR-377-5p, hsa-miR-3924, hsa-miR-3926, hsa-miR-3942-3p, hsa-miR-3943, hsa-miR-423-5p, hsa-miR-4255, hsa-miR-4263, hsa-miR-4270, hsa-miR-4275, hsa-miR-429, hsa-miR-4293,
hsa-miR-4311, hsa-miR-4324, hsa-miR-4420, hsa-miR-4422, hsa-miR-4430, hsa-miR-4441, hsa-miR-4463, hsa-miR-448, hsa-miR-4487, hsa-miR-4493, hsa-miR-450a-1-3p, hsa-miR-455-3p, hsa-miR-4651, hsa-miR-4653-3p, hsa-miR-4661-5p, hsa-miR-4664-5p, hsa-miR-4728-3p, hsa-miR-4780, hsa-miR-4786-5p, hsa-miR-4796-3p, hsa-miR-4796-5p, hsa-miR-4799-5p, hsa-miR-483-3p, hsa-miR-494-3p, hsa-miR-5004-5p,
hsa-miR-501-3p, hsa-miR-5011-5p, hsa-miR-502-3p, hsa-miR-504-3p, hsa-miR-505-3p, hsa-miR-5187-3p, hsa-miR-5189-3p, hsa-miR-519a-3p, hsa-miR-519b-3p, hsa-miR-519c-3p, hsa-miR-519d-3p, hsa-miR-526b-3p, hsa-miR-548ah-5p, hsa-miR-548b-3p, hsa-miR-548e-5p, hsa-miR-548s, hsa-miR-5579-3p, hsa-miR-558, hsa-miR-5589-3p, hsa-miR-561-3p, hsa-miR-5680, hsa-miR-5693, hsa-miR-5698, hsa-miR-5702, hsa-miR-576-5p,
hsa-miR-583, hsa-miR-586, hsa-miR-590-5p, hsa-miR-6071, hsa-miR-6076, hsa-miR-608, hsa-miR-6086, hsa-miR-6134, hsa-miR-615-3p, hsa-miR-6165, hsa-miR-622, hsa-miR-6499-3p, hsa-miR-6507-5p, hsa-miR-6516-5p, hsa-miR-665, hsa-miR-6733-5p, hsa-miR-6737-5p, hsa-miR-6739-5p, hsa-miR-6744-5p, hsa-miR-6747-5p, hsa-miR-6754-5p, hsa-miR-6756-5p, hsa-miR-6757-3p, hsa-miR-6760-5p, hsa-miR-6761-5p,
hsa-miR-6766-5p, hsa-miR-6797-3p, hsa-miR-6812-5p, hsa-miR-6819-5p, hsa-miR-6828-3p, hsa-miR-6835-3p, hsa-miR-6851-5p, hsa-miR-6870-3p, hsa-miR-6878-5p, hsa-miR-6880-5p, hsa-miR-6884-3p, hsa-miR-7-5p, hsa-miR-7154-3p, hsa-miR-7155-5p, hsa-miR-7158-3p, hsa-miR-7515, hsa-miR-765, hsa-miR-766-3p, hsa-miR-7847-3p, hsa-miR-9-3p, hsa-miR-93-5p, hsa-miR-96-5p

microRNA set: phosphatase activator activity (GO:0019211)
